Organism: Danio rerio
Source: Gene Ontology annotations
Aspect: molecular function
Evidence codes: IEA electronic annotation

Genes annotated directly (1):
- hoga1: enables, IEA

GO term: (4S)-4-hydroxy-2-oxoglutarate aldolase activity
Catalysis of the reaction:(4S)-4-hydroxy-2-oxoglutarate = pyruvate + glyoxylate. Specific for the (4S) enantiomer of 4-hydroxy-2-oxoglutarate.
Identifier: GO:0106009
Parent terms: is a oxo-acid-lyase activity
